# maintenance of ER location

Organism: Aspergillus nidulans FGSC A4
Source: Gene Ontology annotations
Aspect: biological process
Evidence codes: IEA electronic annotation

Any process in which the endoplasmic reticulum is maintained in a specific location within a cell and prevented from moving elsewhere.

Genes annotated directly (1):
- ANIA_04406 (putative integral ER membrane protein Scs2): involved in, IEA

Identifier: GO:0051685
Synonyms: maintenance of endoplasmic reticulum localization
Parent terms: is a endoplasmic reticulum localization; is a maintenance of organelle location
